GO term: protein deamination
Species: Homo sapiens
Database: Gene Ontology annotations
Description: The removal of an amino group from a protein amino acid.
Identifier: GO:0018277
Synonyms: protein amino acid deamination
Parent terms: is a protein modification process
Aspect: biological process
Evidence codes: TAS traceable author statement

Genes annotated directly (1):
- LOXL1 (lysyl oxidase like 1): involved in, TAS PMID:7689553
